Organism: Homo sapiens
Source: Harmonizome dataset GO Biological Process Annotations 2025
Set type: biological process
Association: gene-biological process associations from curated gene annotations
Measurement: association by literature curation

Genes (1275):
MBD4, PTMA, ACVRL1, PLAC8, MAML1, HINFP, CCNT1, BMAL2, CAPN3, IL11, WBP2NL, FSHB, POU2F2, RELB, KDM1A, LIF, NRF1, E2F3, MIXL1, RIPK1, BARX2, FADD, MCIDAS, TFCP2, SOX3,
PLCB1, MYBBP1A, ELL3, MMP12, RNF10, KANSL3, APBB2, HMGA2, SOX4, EPAS1, PARK7, CTR9, TADA3, RNF6, TRIP4, TMPRSS6, HOXD4, RUVBL2, JUP, TAL1, GLIS1, ZMIZ2, ZNF827, NCOA2, COQ7,
DLX3, SIRT1, RGMA, MLLT3, RNASEL, RLF, SOX17, MRPL12, CDX4, HAX1, GATAD2B, POU2AF1, BMP7, LYAR, TRIM16, NR1I2, SS18L1, IKBKG, BCL10, SIX4, FZD5, TAF5L, USF3, WAC, FZD4,
FZD1, WNT8A, DMRT1, TAF1L, PRDM4, CAMK1, PEG3, SPX, ILF3, PPARGC1A, SMIM44, BICRAL, AREG, ERCC6, POTEF, CEBPB, GSX1, MSL3, ATF3, SIRT7, SCX, MACC1, INO80B, TASP1, MYRFL,
MAPK7, PCBP1, RIGI, PRKN, KAT2A, INO80E, KDM6B, RORA, NR4A3, MAZ, DEK, CEBPG, TXK, MLLT11, HSD17B4, NEUROD6, PSMC3, NR5A1, NR1H2, KLF5, WNT5A, SOX18, PRDM2, ANXA2, RUVBL1,
KANSL2, PSMC5, TFE3, ACVR2A, ASXL3, IRF1, HDAC1, TFAP2D, NR5A2, NKX2-8, JUND, CX3CL1, AKAP8L, HDAC4, SMAD3, NR4A2, HOXA4, SF3B3, FGFR2, RIPK2, NUFIP1, ATOH7, BMP5, SOS1, USF1,
BRCA1, ZNF398, GPER1, MLIP, TOX3, HOXB4, MYDGF, FOXJ3, FOXN4, TESC, MED19, PRKAA1, HMGB2, RARG, TCEA1, ZNF407, BCL9L, MYF6, COPS5, FHL5, GALR2, TFDP1, RXRA, TBL1X, TAF3,
DCN, TNFRSF1A, TAF6, ISL2, TGFB1, IRF4, ESR1, POU4F1, IFNL1, KDM5A, GRHL1, FOXA1, RPTOR, RUNX3, WNT4, TEFM, GLI1, RNF4, AHR, CCNC, SIX1, CTCF, FOXK2, RFX6, AKIRIN2,
CD74, CTNNB1, DYRK1B, SOX12, BTRC, MED4, GPRIN1, RFX4, SFPQ, FOXO3, EGR1, ACTR3, SSBP3, ZXDC, GTF2F1, IRF3, ABL1, TFDP2, TLR2, HMGN5, SNX5, TAF12, CREBRF, RPS6KA4, ACTR2,
GATA5, MEF2A, CD81, PKD1, RNF40, EBF4, MAP2K1, SUPT4H1, CDKN2A, FOXJ2, UBP1, TBXT, TRERF1, NR1I3, OLIG3, SMARCA1, BCL2L12, TCF12, PHF8, NGFR, NPAT, MEIS3, ZGLP1, NR1H3, JAG1,
HLA-DRB1, FOXD2, FOSL2, HES5, DVL3, TET2, IRF2BPL, HIPK2, ITGB1BP1, KAT7, IRF2, NR2C2, MAFF, NFATC2IP, CAND2, WWTR1, KLF7, ILK, RFX3, OTX2, OLIG1, ZBED1, TOX, BMPR1A, DDX17,
EEF1D, POGZ, IL17F, ZNF423, ETV4, VEGFA, BAZ1B, CARM1, MAP3K12, ESR2, SOX9, FOXI1, LOC102724023, PPP1R12A, FGF13, HNRNPU, EBF3, NFIX, PPARGC1B, DNM2, MED13L, HLTF, SMAD2, PPM1A, ETV5,
TAF15, HAND1, NR1D1, AGO2, SERTAD3, NR2F2, AIRE, FOXM1, TP53INP1, FBXW11, ERBB2, CSRNP1, STAT1, ETV1, ACTR5, IRX6, CDK12, KMT2E, LBHD1, PAX3, TRRAP, SMIM29, PRKDC, CITED2, ASCL1,
E2F8, HHEX, MITF, SKAP1, SMARCA5, CAMKK2, NLRC5, CITED1, ZNF335, ZFP64, PDGFB, NPM1, WBP2, RREB1, TNIP1, NCOA6, NHLH1, TBX3, TWIST1, NFKBIA, TNFSF11, TRIM44, SALL1, ARF4, SCAF8,
TNNI2, ARRB1, NLRP3, MTOR, HAS3, HOXA1, ZNF318, RFXAP, ATXN7L3, GDNF, CRTC3, APP, INO80D, MEF2B, SOX30, SETSIP, PKP1, MC1R, MLLT10, NFATC2, BMAL1, CDH13, SOX8, ACTR8, HOXD13,
FIZ1, HOXC10, ZBED3, UTP15, IFNB1, BRD4, USP22, CSRP3, MOSPD1, SHH, KLF2, IFI16, OSR1, REL, EPCAM, MEAF6, NACA, RFX5, CEBPE, STAT6, DLX5, CSF3, MYOG, EP300, FOXR1,
GALR3, ECD, ACVR1, SOX15, CEBPZ, YBX1, RAX, LMO1, WT1, KAT6A, CYTL1, PHOX2B, FZD7, RPRD1B, SLC11A1, PURB, NIF3L1, ISL1, POU4F3, TCF7L2, SKI, LMO7, ZNF268, CDC73, KMT2B,
NIBAN2, SENP1, WAS, STING1, CREB3L2, ENG, CDK13, KLF15, HOXA7, PARP9, ZNF462, PRL, AFAP1L2, ASXL2, MYB, ZNF304, DYRK1A, YY2, ELF2, SMARCA4, PPARG, STAT3, TFEB, TFPT, SMAD5,
RPS6KA3, EGR4, NOTCH2, TGFBR1, TFR2, PF4, MUC1, PPARD, KARS1, PCGF5, ATXN7, ASCL2, KCNH8, MAD2L2, PAX2, CHP2, RFX7, PTPRN, MKRN2, BMP10, MLLT1, GDF2, HMGB1, LMX1B, SUPT20H,
NKX2-5, PAXBP1, AGXT, TLR3, HRAS, EGR2, DAND5, NANOG, PRDM15, NAT14, NDP, POU2F1, BCL11A, HNRNPAB, MYBL2, BCL3, FZD2, MBTPS2, TBX1, MECOM, EGFR, NCOA7, SETX, NR1H4, JUN,
MTA2, IL6, FOXJ1, WNT11, DLL1, ATF4, HYAL2, GATA3, NEUROD2, IKBKB, DEAF1, NSD3, SOX2, ZNF263, DHX33, MAFA, RBBP7, ASPH, NME2, PBX2, MYCN, TCF15, RPS6KA5, SPIB, GPS2,
NFRKB, IGF2, S100A10, YAF2, MAML2, STAT2, BICRA, TFEC, ZXDA, ICE2, HOXB1, PIM2, GTF2H1, TERT, HNF1B, TAF1, NFYC, HSF1, KDM8, TEAD1, KLF4, HIVEP1, ETS1, NEUROG2, LMO2,
CAPRIN2, SGF29, ID2, FOXO1, NKX3-1, XPC, NOTCH1, SMARCAD1, ZBTB18, CRTC1, PRPF6, UTF1, POU2F3, MED14, DHX9, ASCL3, FOS, GCM1, HSF2, CREBL2, TGFB2, E4F1, TBL1XR1, ARID1B, SMARCC2,
NR2E3, PHOX2A, PLAGL1, FOXA3, HLF, ANKRD23, MYBL1, NFYB, MED6, MCRS1, RUNX1, LPIN3, IRX3, SHC1, CDX2, DMAP1, KMT2D, CXXC1, CDX1, NFIA, PELP1, RGMB, NFE2, ZKSCAN3, KMT2C,
FOXF2, CREB3L4, TADA2B, TFAP2A, RNF187, POMC, HNF1A, CHD3, CEP290, MAPK3, FSTL3, INO80, UBTFL1, DHX36, GLIS3, ELL, ZBTB48, NFE2L2, EIF5AL1, ELOF1, YWHAB, FOXC2, NR1D2, ABRA, THRB,
CD86, NEUROD4, IL10, CRLF3, WDR43, NFIB, TCERG1, FOSL1, PHIP, SUPT3H, LPIN1, MEF2C, ERG, ZFX, HIF1A, GLI3, POU3F3, SUPT5H, PLSCR1, BHLHA15, RBM14-RBM4, ADIRF, MED16, AHI1, ATOH1,
SMARCD3, ACTN4, MTA1, KAT2B, FGF1, ZFP90, GABPB2, SSBP4, TOX2, PAF1, SOX7, BCAS3, SRF, SPNS1, MAPKAPK5, CD40, TEAD2, CDK9, PRDM5, CCDC62, MED12L, MICAL2, MAP2K7, GPATCH3, PRKD1,
PLAG1, GLI2, CDK5RAP2, RSF1, FANK1, AUTS2, MSTN, INHBA, RNASE12, ZNF281, YWHAH, LRP6, NUP62, SP100, EDN1, CHD4, MAX, MAML3, DAB2IP, HMGN1, GABPA, JAK2, TCF7L1, GDF6, TCF20,
DPEP2, STRN3, PKM, GALP, BRD3, PARP1, TP53INP2, RAX2, BLM, NFATC3, DDX3X, SETD7, SERPINF2, ZFY, RHOQ, CDC5L, SF3B1, CIITA, NFIL3, RELA, ETS2, BEX2, BLOC1S2, CALCOCO1, TET3,
IL4, LYL1, BCLAF1, MED17, CREB3L3, CAMTA2, MED25, EDRF1, HCFC1, HEY2, IRF6, ZNF609, USP21, BHLHE22, NKX6-1, MEIS2, PPP3CA, MAPK15, RARA, ZNF516, PYHIN1, MYOCD, HOXB2, NR3C1, SP7,
TAF7, NRIP1, HOXD3, DDRGK1, BCLAF3, HDAC5, MORF4L2, ZC3H12A, USF2, FZR1, EHF, PICALM, ZP3, MED30, MYC, SOX14, IL18, FOXD3, ARHGEF2, UBTF, MYSM1, IL26, CSRNP3, STAT5B, CHD8,
PGR, TBK1, ATRX, ONECUT2, NOTCH4, CREBBP, ZNF76, NEUROD1, MYO1E, INPP5K, MBTD1, TMF1, MZF1, EPC2, ATF6, NSD1, SBNO2, ZFPM2, PITHD1, NFKB1, POU1F1, YEATS4, ZFHX3, KCNH2, CASZ1,
LHX2, RNASEH2A, HOXC13, NFATC1, PIK3R2, PDZD2, DUX1, GATA6, RET, LHX1, NPAS4, RRP1B, HEATR1, NR0B2, ZEB2, SFR1, KLF1, MAP2K3, IL4I1, CAMK4, RTRAF, GATA4, NFYA, TP53, DNAJC2,
LDB2, UBE2V1, ZNF750, FHOD1, LMO3, PIK3R1, POU3F2, BRD1, SETD3, TP73, AKIRIN1, PLPP3, SMARCB1, PHF5A, GALR1, COL1A1, ARID1A, DOT1L, MYOD1, MED21, TNIP2, TLX2, TRAF6, NCK2, JMJD6,
GDF7, TRIM28, RBM23, LRP5, EOMES, SPAG8, CTBP2, AGRN, LEO1, CRTC2, ONECUT1, SUPT7L, VPS72, SMAD9, SSBP2, MRTFA, IL33, RYBP, AKT1, CSRNP2, DPEP3, FOXF1, GTF2A2, ZSCAN21, STAT5A,
CHCHD2, UCHL5, LPIN2, IGF1, NRL, FOXC1, CDKN1C, MTA3, HOXC11, LITAF, E2F4, SOX1, KANSL1, MESP1, CREBZF, DDX56, MED24, CD38, PPP3CB, ZNF24, IHH, CREB1, TAF10, HOXC4, NCOA3,
SF3B5, HEY1, PITX2, IRF9, MAVS, CHUK, PRDM11, IL1B, TGFB1I1, VDR, NPAS2, QRICH1, CNBP, PRMT2, WNT2, GATAD2A, PPP3R1, HOXB3, SREBF2, CHCHD10, XBP1, ALX1, CRX, ZNF541, CEBPA,
APEX1, ZIC2, KDM3A, GLIS2, ZNF746, FOXK1, ZIC1, CDK8, ZBTB38, NEUROG1, SIRT2, ITGA6, TAF2, HELZ2, APLN, ZNF711, DLX2, FUBP3, ZBTB16, HDAC3, RUNX2, MEOX2, GRHL2, WNT7A, TGFB3,
SMARCA2, FAM170A, METTL23, HOXD8, TFAP2C, PDHX, ARX, ESRRB, HNRNPD, AKNA, ATMIN, PRRX1, TFAP4, ESRRG, CTCFL, KLF10, F2R, BMPR1B, SALL2, HDAC2, PBX4, KAT6B, RPS6KA1, IRF7, SRY,
HOXA10, OGG1, ASXL1, PRDM10, ZFPM1, REST, PPARA, PBX1, PID1, NFKB2, PSRC1, HOXA5, MT3, TP53BP1, RHOG, ZNF175, KLF6, KAT8, LEF1, RNF14, CREB3L1, TLR4, INO80C, WASL, TAF9,
UHRF1, NCK1, SP3, MEIS1, CD4, PRDM16, ZNF639, ILF2, BCL9, ATF5, NKX2-6, ZNF300, ANKRD49, PAGR1, TP63, SQSTM1, ING3, FLII, RNF20, MIA3, PHB1, ARNT2, APBB1, VEZF1, APOE,
TET1, PSEN1, ARHGEF11, PER1, CCM2, PITX3, TFAP2B, ACTR6, KDM4C, ATF7IP, CHGA, RASL11A, RARB, ELF4, MSANTD1, MYRF, ELK4, TADA1, BRCA2, ATM, CREB5, IRX4, HTATIP2, NAMPT, HCLS1,
HJV, EGF, BMP4, CD80, IER5, NUCKS1, RGCC, ZNF507, CCNT2, UBE2E1, PROX1, OTX1, LMX1A, NKRF, NKX6-3, SOST, WDR5, GTF2A1, CCNK, MYT1, GNL3, WNT1, ZMIZ1, ATF6B, OGT,
MSL1, TNKS, POU3F1, ZBTB49, STAT4, MAFB, E2F2, FOXO4, RBPJ, TBX5, ADCYAP1, PPRC1, GATA1, PHF20, ATOH8, CDK7, SMARCC1, MRTFB, HAND2, PAX6, NANOS1, ZNF143, ZNF395, BPTF, PSIP1,
SMOX, KAT5, IL31RA, EDF1, OLIG2, PTOV1, FOXL2, ST18, NFATC4, ZNF593, CXCL10, MORF4L1, FOXH1, ZC3H8, OSR2, EPX, GTF2F2, PTRH2, PTEN, FOXE1, SNW1, IL13, TAF4, FOXA2, GREM1,
MAP2K5, NOD2, TFAM, RXRB, HNF4G, DAB2, VHL, NFAT5, PCBD2, RBBP4, HES6, PLA2G1B, IRF5, NFE2L1, F2RL1, SHOX, MED12, BAMBI, ZNF410, WNT3A, WDR75, GABPB1, TCF21, SATB2, RFXANK,
PRKD2, SOX10, ENY2, E2F7, NAA15, BHLHE23, RXRG, FOXP3, ABHD14B, SUPT16H, HMGA1, CXCR3, MLXIP, SS18, ICE1, NCOA1, PAX8, ZIC3, NOTCH3, SEC14L2, LILRB1, ATAD2, EFCAB7, NAA16, VENTX,
CHD6, RORB, TAF6L, SFRP2, MDFIC, PFKM, EPC1, THRAP3, SOX21, DUX4, THRA, POU4F2, EP400, LHX3, YAP1, MSL2, HOXA11, DLX1, KMT2A, POU5F1, IRF8, H2AZ1, RBMX, KLF14, HIVEP3,
DVL1, SNAI1, ELF3, BMP6, ESRRA, PSMD9, SLC9A1, HSPA5, ZNF496, TRIAP1, XRCC6, BMP2, MRGBP, BNC1, MEF2D, SMAD1, SFRP1, TAF5, SMAD4, ATF7, GRHL3, HEYL, MLXIPL, TNF, MAP2K2,
ZBTB17, NEUROG3, E2F1, GLMP, THAP3, MAP3K5, MED13, DVL2, GTF2I, NEK4, CHEK2, WWOX, CLOCK, DTX3L, AGO1, LHX4, BRD8, ERBB4, PTMS, NHLH2, HOXB7, SREBF1, IFNG, NPAS3, SETD4,
MAPRE3, TFAP2E, EIF4A1, SLTM, NUP85, YY1, ZNF513, ZBED4, BMPR2, CKAP2, ACTL6A, TBX21, NKX2-1, BCL11B, GATA2, ING1, RORC, SOX11, EIF2AK3, DDIT3, DCAF6, SPI1, NR4A1, MEN1, IER2

Gene set: positive regulation of DNA-templated transcription
Link: http://amigo.geneontology.org/amigo/term/GO:0045893
